hormonerelated
Homo sapiens, Harmonizome dataset GeneRIF Biological Term Annotations

Set type: biological term
Association: gene-biological term associations from literature-supported statements describing functions of genes
Measurement: association by literature curation

Genes (22):
- CASR (calcium sensing receptor)
- CREBBP (CREB binding lysine acetyltransferase)
- ITGB4 (integrin subunit beta 4)
- LRRK2 (leucine rich repeat kinase 2)
- BMP6 (bone morphogenetic protein 6)
- CYP1A1 (cytochrome P450 family 1 subfamily A member 1)
- GNRHR (gonadotropin releasing hormone receptor)
- ETS1 (ETS proto-oncogene 1, transcription factor)
- ITGA6 (integrin subunit alpha 6)
- COMT (catechol-O-methyltransferase)
- CYP17A1 (cytochrome P450 family 17 subfamily A member 1)
- CCR1 (C-C motif chemokine receptor 1)
- RUNX2 (RUNX family transcription factor 2)
- PTH1R (parathyroid hormone 1 receptor)
- PTHLH (parathyroid hormone like hormone)
- ESR1 (estrogen receptor 1)
- CYP1B1 (cytochrome P450 family 1 subfamily B member 1)
- TGFB1 (transforming growth factor beta 1)
- ESR2 (estrogen receptor 2)
- ZFP36 (ZFP36 zinc finger CCCH-type)
- CYP19A1 (cytochrome P450 family 19 subfamily A member 1)
- DDR2 (discoidin domain receptor tyrosine kinase 2)
